Organism: Homo sapiens
Source: Enrichr library GO Biological Process 2026
Set type: genes annotated to a Gene Ontology biological process
Resource: http://www.geneontology.org/

Genes (336):
A1CF, ACD, ADPRS, AFG2A, AFG2B, AIRIM, AKTIP, ALKBH1, ALKBH3, APEX1, APLF, APOBEC1, ASCC1, ASCC2, ASCC3, ASF1A, ATM, ATR, ATRIP, AXIN2, BACH1, BARD1, BLM, BRCA1, BRIP1,
BTG2, C1orf146, CBS, CDC34, CDC45, CDC6, CDK1, CDK2, CENPS, CHD1L, CHEK1, CHRNA4, CHTF18, CHTF8, CINP, CNBP, CSNK1E, CTC1, DBF4, DCLRE1B, DCLRE1C, DCTPP1, DDB1, DDB2, DFFB,
DHFR, DMC1, DNA2, DNASE1, DNASE1L1, DNASE1L2, DNASE1L3, DNTT, DONSON, DOT1L, DSCC1, DSP, DUT, EID3, EME1, EME2, ENDOG, EP400, ERCC1, ERCC3, ERCC4, ERCC5, ERCC6, ERCC6L, EXD2,
EXO1, FAM111A, FAN1, FANCA, FANCC, FANCG, FANCL, FBH1, FBXO4, FBXO6, FEN1, FMR1, FYRD1, GADD45A, GEN1, GINS1, GINS2, GINS3, GINS4, GLRX2, GRWD1, GTF2H1, GTF2H3, GTF2H4, HELB,
HINFP, HLTF, HMGB1, HMGB2, HMGB3, HNRNPAB, HORMAD1, HPF1, HUS1, HUS1B, IHO1, INIP, INO80, INTS3, ISG20, KIN, KMT5B, KMT5C, KPNA2, LIG1, LIG3, LIG4, LRRC34, LRWD1, LTO1,
M1AP, MACROH2A1, MAD2L2, MBD4, MCM10, MCM2, MCM3, MCM4, MCM5, MCM6, MCM7, MCM8, MCM9, MEI4, MEN1, MGMT, MNAT1, MRE11, MSH2, MSH3, MSH6, MUS81, MUTYH, NABP1, NABP2,
NAP1L1, NBN, NEIL1, NEIL3, NHEJ1, NME1, NME3, NME5, NME7, NME8, NOC3L, NOP53, NPM1, NSMCE3, NSMCE4A, NT5M, NTHL1, NUDT1, NUDT15, OGG1, ORC1, ORC2, ORC3, ORC4, ORC5,
ORC6, PARG, PARK7, PARP1, PARP2, PARP3, PARP4, PCLAF, PNKP, POLA1, POLA2, POLB, POLD1, POLD2, POLD3, POLE, POLE2, POLE3, POLG, POLH, POLI, POLK, POLL, POLQ, PRIM1,
PRIM2, PRKDC, PSMA1, PSMA2, PSMA3, PSMA4, PSMA5, PSMA6, PSMA7, PSMB1, PSMB2, PSMB3, PSMB4, PSMB5, PSMB6, PSMB7, PSME4, PTGES3, PTMS, PURA, PWWP3A, RAD1, RAD17, RAD18, RAD21,
RAD50, RAD51, RAD51AP1, RAD51B, RAD51C, RAD51D, RAD52, RAD54L, RAD9A, RAD9B, RAG1, RAN, RBBP8, RBMS1, REC114, RECQL, RECQL4, RECQL5, REV1, REV3L, REXO4, RFC2, RFC3, RFC4, RFC5,
RIF1, RMI1, RMI2, RNASEH2A, RPA1, RPA2, RPA3, RPA4, RPS3, RRM1, RRM2, RRM2B, RTEL1, RUVBL2, SAMHD1, SET, SETMAR, SHMT1, SHOC1, SLX1A, SLX4, SMARCA5, SMARCAD1, SMARCAL1, SMARCB1,
SMC1A, SP100, SPO11, SSBP1, STN1, SUMO1, SUPV3L1, SYNCRIP, TCF7L2, TDG, TDP1, TDRD3, TERF1, TERF2, TERF2IP, TERT, TEX11, THAP9, TICRR, TIMELESS, TOP1, TOP1MT, TOP2A, TOP2B, TOP3A,
TOP3B, TOP6BL, TOPBP1, TREX1, TREX2, TRIM28, TTF2, TYMS, UBE2A, UBE2B, UBE2N, UBE2NL, UBE2T, UBE2U, UBE2V1, UBE2V2, UPF1, USP3, USP45, UVRAG, VCP, WDHD1, WDR33, WRN, XPA,
XPC, XRCC2, XRCC3, XRCC5, XRCC6, ZBTB1, ZNF365, ZNF668, ZNF827, ZPR1, ZRANB3

Set: DNA Metabolic Process (GO:0006259)
